Organism: Arabidopsis thaliana
Source: Gene Ontology annotations
Aspect: cellular component
Evidence codes: IDA direct assay; ISS sequence or structural similarity

Genes annotated directly (3):
- AT1G45170: part of, ISS
- AT4G11790 (Pleckstrin homology (PH) domain superfamily protein): part of, IDA PMID:41206590
- AT5G42960: part of, ISS

Further genes annotated to more specific terms (5):
- AAC1 (ADP/ATP carrier 1)
- AAC2 (ADP/ATP carrier 2)
- AAC3 (ADP/ATP carrier 3)
- ER-ANT1 (endoplasmic reticulum-adenine nucleotide transporter 1)
- PM-ANT (Mitochondrial substrate carrier family protein)

GO term: pore complex
A protein complex providing a discrete opening in a membrane that allows the passage of gases and/or liquids.
Identifier: GO:0046930
Synonyms: pore
Parent terms: is a membrane protein complex
Child terms with annotated genes: mitochondrial permeability transition pore complex (5)
